Organism: Homo sapiens
Source: Enrichr library DisGeNET
Set type: genes associated with a disease
Resource: https://www.disgenet.org

Genes (474):
ABCB1, ABCC1, ABCC11, ABCC8, ABL1, ABL2, ACP3, ADAMTS13, ADCY9, AFF1, AGTR2, AIDA, AKT1, ALOX5, ANPEP, ANXA1, ANXA2, ANXA8, ANXA8L1, APRT, AQP7, AQP9, ARHGAP24, ARID3A, ARSD,
ASB2, ASXL1, ATG5, ATG7, ATN1, ATP6AP2, ATRX, ATXN1, AURKB, BAALC, BAX, BCAR1, BCL11A, BCL2, BCL6, BCOR, BCORL1, BCR, BCRP1, BCRP2, BCRP3, BIK, BIRC5, BLM, BLZF1,
BMP2, BMP4, BMP6, C20orf181, CAD, CASP10, CASP3, CBLL2, CBR1, CCL5, CCL7, CCNA2, CCNB1, CCR7, CD14, CD19, CD2, CD33, CD34, CD38, CD44, CD47, CD52, CD68, CDK1,
CDK20, CDKL1, CDKN1A, CDKN1B, CDKN2A, CDKN2B, CDKN2D, CEBPA, CEBPB, CEBPE, CGA, CGB3, CGB5, CGB8, CHEK2, CHL1, CHPT1, CIB1, CLEC4D, CRABP1, CREB1, CRYBA1, CSF1, CSF1R, CSF2,
CSF3, CTCF, CTSG, CUX1, CXCL8, CXCR4, CYP26A1, CYP2B6, CYP4F3, DAPK1, DAPK2, DAXX, DECR1, DEFA3, DEK, DERL2, DHDDS, DHX9, DIO3, DKK1, DLK1, DNAH8, DNMT3A, DRAM2, DYNC2I2,
EBP, EEF1A2, EGF, EGFR, EGR1, EHMT2, EIF4EBP1, EIF4G2, ELANE, EPHB2, ERBB2, ERBB4, ERG, ETV6, F13A1, F13B, F2RL1, F3, F9, FANCB, FASLG, FEN1, FGF13, FGFR1, FH,
FIP1L1, FLT1, FLT3, FNDC3B, FOXO3, FUT1, FUT4, G0S2, GABPA, GATA2, GLI1, GLI2, GNL3, GPRC5A, GSK3B, GSTK1, GSTM1, GSTT1, HCK, HDAC1, HDAC9, HES1, HFE, HGF, HHEX,
HIC1, HIF1A, HK1, HK3, HLA-C, HLA-DQA1, HLA-DRB1, HMGN1, HMGN2, HOTAIRM1, HOXA1, HOXA9, HOXB2, HOXC4, HOXD3, HPRT1, HSPG2, HTC2, ICAM1, ID1, ID2, IDH1, IDH2, IER3, IFNA1,
IFNA13, IFNG, IGFBP3, IGHV1-12, IL10, IL17A, IL1B, IL23A, IL3, IL4, IL6, IRF1, IRF2BP2, IRF8, ISG15, ITGAL, ITGAM, ITGAX, ITGB2, JAG1, JAK1, JAK2, KDM6A, KIT, KLF5,
KLRC4-KLRK1, KLRK1, KMT2A, KRABD4, LAMC2, LAMP1, LBR, LEF1, LGALS1, LGALS3, LPA, LTBR, LYPD8, MAP2K1, MAP2K7, MAP3K10, MAPK1, MAPK14, MAPK3, MAPK8, MBD2, MBD3, MCL1, ME2, MECOM,
MEIS1, MGMT, MIR107, MIR125B1, MIR142, MIR15A, MIR16-1, MIR181A2, MIR221, MIR222, MIR223, MIR342, MIR34A, MIR34B, MIR766, MIRLET7C, MLF1, MLLT1, MMP9, MNDA, MPL, MPO, MPST, MRE11, MRPL28,
MSC, MSTO1, MT-CO1, MT1G, MTOR, MUL1, MYC, MYCBP2, MZF1, NABP1, NAT1, NCAM1, NCOR1, NCOR2, NDRG1, NEAT1, NFE2L2, NFKB1, NFYA, NGFR, NME1, NOTCH1, NPM1, NR0B2, NR1D1,
NRAS, NUMA1, NUP43, NUP98, NXT1, ODC1, OVCA2, PADI4, PAFAH1B1, PBX1, PCGF2, PCNA, PDCD4, PECAM1, PGR-AS1, PHF8, PIAS1, PIK3CA, PIK3CB, PIK3CD, PIK3CG, PIM2, PIN1, PIR, PLAAT4,
PLAT, PLG, PMAIP1, PML, PNPLA2, POLD1, POU5F1, PPARG, PRAM1, PRAME, PRDX3, PRDX4, PRDX5, PRF1, PRKAR1A, PRKN, PROM1, PRRT2, PSMC6, PTCRA, PTGS1, PTGS2, PTK2B, PTPA, PTPN11,
PTPRC, PVT1, QRSL1, RAB40B, RAB8A, RAP1GAP, RARA, RARB, RARG, RASSF1, REG1A, RERE, REST, RET, RGCC, RIGI, RIMS2, RIN1, RMDN1, RMDN2, RMDN3, RNF112, RNF4, RNPEP, ROS1,
RUNX1, RUNX1T1, RUNX2, RXRA, S100A10, S100A8, S100A9, SENP3, SET, SF3B1, SFRP1, SGSM3, SH3BP4, SKP2, SLC12A9, SLC1A2, SLCO6A1, SMAD2, SMARCA4, SMO, SMPD1, SMYD5, SNORD112, SOAT1, SOD1,
SOX4, SP100, SP140, SPI1, SRA1, SRGN, STAT1, STAT2, STAT3, STAT5A, STAT5B, STMN1, SUB1, SUMO1, SUMO2, SWT1, SYBU, TAM, TBC1D9, TBL1XR1, TCHP, TERT, TET2, TF, TFRC,
TGFA, TGFB1, TGM1, TGM2, THBD, THBS1, THRA, TIMP1, TNF, TNFAIP2, TNFRSF10A, TNFRSF10C, TNFRSF10D, TNFRSF12A, TNFSF10, TOP2B, TP53, TP73, TRAP, TRBV20OR9-2, TRIB3, TRIM16, TSC1, TSHR, TXNIP,
TXNRD1, TYMS, UBA7, UBD, UBE2I, USP18, USP37, VAV1, VEGFA, VHL, VIM, WIF1, WIPI1, WIPI2, WNT5A, WT1, WT4, XAB2, XPR1, YWHAE, ZBTB16, ZBTB32, ZFP36, ZNF451

Set: Acute Promyelocytic Leukemia
